Regulator: ERF (ETS2 repressor factor)
Species: Homo sapiens
Database: RegNetwork

Targets (8):
- CSNK1A1 (casein kinase 1 alpha 1)
- EPHB2 (EPH receptor B2)
- ETS2 (ETS proto-oncogene 2, transcription factor)
- HMGB1 (high mobility group box 1)
- MAPK1 (mitogen-activated protein kinase 1)
- PRL (prolactin)
- UTRN (utrophin)
- XPO1 (exportin 1)
